Organism: Homo sapiens
Source: DisGeNET, all sources
Class: Finding

Score 0.1 to 0.3 (9):
FOXL2, PEX6, MASP1, HUWE1, COLEC10, SIX2, KAT6B, COLEC11, NAA15

Disease: Epicanthus inversus
UMLS: C1303003
